# T cell, Bone marrow

Organism: Mus musculus
Source: CellMarker 2.0
Tissue: Bone marrow
Condition: normal

Marker genes (19):
- Il7r (interleukin 7 receptor): experiment (PMID 33649586)
- Cd3d (CD3 antigen, delta polypeptide): experiment (PMID 32719530)
- Cd28 (CD28 antigen): experiment (PMID 32470390)
- Cd4 (CD4 antigen): experiment (PMID 34795279)
- Il2ra (interleukin 2 receptor, alpha chain): experiment (PMID 33649586)
- Cd3g (CD3 antigen, gamma polypeptide): experiment (PMID 32470390)
- Lat (linker for activation of T cells): experiment (PMID 32470390)
- Cxcr5 (C-X-C motif chemokine receptor 5): experiment (PMID 34795279)
- Cd8a (CD8 subunit alpha): experiment (PMID 16543069)
- Cd3e (CD3 antigen, epsilon polypeptide): experiment (PMID 32719530)
- Icos (inducible T cell co-stimulator): experiment (PMID 34795279)
- Pdcd1 (programmed cell death 1): experiment (PMID 34795279)
- Thy1 (thymus cell antigen 1, theta): experiment (PMID 33264626)
- Itga2 (integrin alpha 2): experiment (PMID 33264626)
- Ctla4 (cytotoxic T-lymphocyte-associated protein 4): experiment (PMID 33649586)
- Cd2 (CD2 antigen): experiment (PMID 16543069)
- Ptprc (protein tyrosine phosphatase receptor type C): experiment (PMID 33649586)
- Cd5 (CD5 antigen): experiment (PMID 16543069)
- Bcl11b (B cell leukemia/lymphoma 11B): experiment (PMID 32470390)

Cell Ontology: CL:0000084
Papers: Failure of hepatocyte marker-expressing hematopoietic progenitor cells to efficiently convert into hepatocytes in vitro. Experimental hematology 2006 (PMID 16543069) | m 6 A RNA Methylation Maintains Hematopoietic Stem Cell Identity and Symmetric Commitment. Cell reports 2019 (PMID 31412241) | Improving drug discovery using image-based multiparametric analysis of the epigenetic landscape. eLife 2019 (PMID 31637999) | Structure-Dependent Biodistribution of Liposomal Spherical Nucleic Acids. ACS nano 2020 (PMID 31951368) | Extensive Remodeling of the Immune Microenvironment in B-cell Acute Lymphoblastic Leukemia. Cancer cell 2020 (PMID 32470390) | Cumulus provides cloud-based data analysis for large-scale single-cell and single-nucleus RNA-seq. Nature methods 2020 (PMID 32719530) | Multi-modal Single-Cell Analysis Reveals Brain Immune Landscape Plasticity during Aging and Gut Microbiota Dysbiosis. Cell reports 2020 (PMID 33264626) | Fast searches of large collections of single-cell data using scfind. Nature methods 2021 (PMID 33649586)
